Gene set: fcrl4
Species: Homo sapiens
Database: Harmonizome dataset GeneRIF Biological Term Annotations
Description: Fc receptor-like 4. This gene encodes a member of the immunoglobulin receptor superfamily and is one of several Fc receptor-like glycoproteins clustered on the long arm of chromosome 1. The encoded protein has four extracellular C2-type immunoglobulin domains, a transmembrane domain and a cytoplasmic domain that contains three immune-receptor tyrosine-based inhibitory motifs. This protein may play a role in the function of memory B-cells in the epithelia. Aberrations in the chromosomal region encoding this gene are associated with non-Hodgkin lymphoma and multiple myeloma. [provided by RefSeq, Apr 2009] (NCBI Entrez Gene Database, 83417)
Set type: biological term
Association: gene-biological term associations from literature-supported statements describing functions of genes
Measurement: association by literature curation

Genes (6):
- BCR (BCR activator of RhoGEF and GTPase)
- FCRL4 (Fc receptor like 4)
- ITGA4 (integrin subunit alpha 4)
- ITGB7 (integrin subunit beta 7)
- TGFB1 (transforming growth factor beta 1)
- TLR9 (toll like receptor 9)
